ZBED3 (zinc finger BED-type containing 3)
Homo sapiens, ChEA3 tissue library, colon

Content: genes co-expressed with the factor in samples of this tissue

Co-expressed genes (300):
UBXN8, POLDIP2, CWC15, RP11-81A22.5, ST7, RP13-228J13.10, ENHO, SNAPC5, FTCDNL1, RP11-43F13.1, TZMP1, AMMECR1L, GPR146, HSPA14, ZNF596, ABCC6P1, MDP1, RP11-128B16.5, CENPBD1P, ZDHHC4, EXOSC10, TRIL, AIG1, RAB6A, IL9R,
NKAPP1, KRT18P34, SDHAP1, RSU1P3, ATF7, XYLB, IQSEC3, KRT8P46, SLC37A4, E2F4, RP11-551L14.8, AC006116.20, SUSD1, TEN1, SIK3, TMX2-CTNND1, RP11-822E23.6, TMEM25, RP11-1223D19.1, HOXA6, RP11-343C2.9, GOLGA8M, SERHL2, SUGT1P3, PCBP2,
RP11-496H1.1, XYLT2, CATSPERZ, RAB28P5, BAALC, AGAP13P, C15orf61, CTD-2574D22.6, RP13-512J5.1, RP11-182J1.14, AGK, AC243587.1, HMGN2P5, XXBAC-BPG181B23.6, FAM86HP, AC108938.5, ULK4P2, WEE2, ACKR5, FAM86FP, GNAS, RP11-16L9.1, RNF121, GOT2, AL135791.1,
RP1-283E3.4, RPS21P4, ALG1L2, RP11-697N18.3, TSSK2, DHX29, LIAT1, KRT18P57, ADRB3, TFF3, C3orf80, TMEM35B, FLRT1, RAD52, MANBAL, CLVS1, CD99P1, HCG9P5, BMS1P21, RAB40AL, AC023908.1, KCNK15, LBX2, GABARAPL3, PAIP2,
RP11-458D21.5, PTPN23, KRT18P31, FIGNL2, RP11-343C2.7, SIGLEC6, RP11-50E11.2, ACR, FBXL22, ULK4P1, AC009120.3, BMS1P12, MAIP1, LILRP2, PCBP2P1, VIPR2, TIRAP, AC068279.3, SLC7A4, GOLGA2P10, RPL23AP1, TPM3P1, RP11-1277A3.2, NKX2-2, DPP3,
GAPDHP2, PFN1P4, GAPDHP40, DCST1, SP2, TMEM126A, MARK1, Z97634.3, DHRS7B, WASHC2FP, TRIM17, SOCS2, ST3GAL1P1, RP11-119D9.4, HNRNPA1P62, RP5-862P8.3, IMP3, TIMM10B, INHCAP, HEATR3, PFN1P8, PDZK1P1, AC025263.3, LNX1, RP13-33H18.1,
RPRD2, KCNIP2, KAZN, KRT8P34, INCA1, ERG28, SLC12A5, RP11-266K4.1, TAF12, RP11-64D22.5, LA16C-306E5.2, NUDT8, ANKRD18CP, AC055876.1, GLUD1P2, RP11-262H14.11, PFN1P6, PRKRA, KRT84, ANKRD39, ATP5PO, CTD-2313N18.7, CDC123, HMGB1P35, RP11-23J9.7,
TP53TG3D, RP11-248C1.3, RP11-74M13.5, EFNA4, CLDN34, RP5-878I13.1, ESRRAP2, RP11-192N10.2, IL31RA, FAM90A2P, ENPP7P2, ULK4P3, RPL23AP64, RP11-369J21.13, PRSS51, TMEM265, EEF1DP2, AC016582.2, MTCO1P15, THSD7A, RP11-392E22.5, AC092835.2, RP11-403F21.4, CSPG4P13, MRPS18C,
SLC6A21P, ALX3, ZNF512, RP11-894J14.5, BP-2171C21.2, RPL23AP34, AC213203.1, RAB40A, CTC-250P20.2, TBR1, RP11-403I13.9, CARHSP1, DEFB109D, AC007875.2, CSPG4P5, SENP8, RP11-1221G12.2, GLUD1P6, ENPP7P4, RP11-885B4.2, ZFP92, ZSWIM4, RP11-55J15.2, OR8T1P, INTS12,
OR5BK1P, RP3-511B24.5, HMGN2P47, PIGBOS1, HMGN2P38, RP11-23J9.6, AC010642.2, SPDYE18, LGALS9DP, HCG22, GPR79P, RP11-303G3.6, RP11-192I24.1, CTC-459F4.6, ENPP7P7, ERLEC1P1, RP11-111F5.5, BEND3P1, OR52H2P, ANXA2P2, YBX1P1, SNX18P26, RP13-210D15.9, RP4-614O4.11, MED28P7,
DASS-23B5.1, DEFB109B, CDRT15, RP11-382B18.5, PGBD4P3, RNF2P1, HGH1, RP11-505K9.4, RP1-172N19.1, COX16, RP13-210D15.4, GIMD1, DEFB131A, ENPP7P3, SLC25A18, SLC25A24P1, RP11-204M4.2, IFITM4P, RP11-157L3.6, SPTLC1P1, RP11-481L19.3, RP11-15B24.3, CCL27, AC090958.5, ALDH3B2,
PRRT3, PTCHD3P1, UQCR10, RP11-690I21.3, PFN1P3, PFN1P10, CTD-2207L17.1, OCIAD1, RP11-440I14.4, AP005242.1, XX-FW81066F1.2, CTC-295J13.3, RP11-353N4.5, AC131097.4, PARP4P3, RP11-340E6.1, AC144568.4, HOXA11, MED4, RP11-84A14.6, AC007228.8, SULT1A3, CDIPTOSP, RP11-403I13.4, RP11-12A20.11
